# peptidoglycan binding (GO:0042834)

Organism: Mus musculus
Source: miEAA, GO Annotations indirect mature

microRNAs (3):
- mmu-miR-3076-5p
- mmu-miR-34a-5p
- mmu-miR-124-3p
